# GTPBP4

Organism: Homo sapiens
Source: Enrichr library BioPlex 2017
Set type: proteins that physically interact with the named protein or belong to its complex
Resource: http://bioplex.hms.harvard.edu/

Genes (41):
- CDX1 (caudal type homeobox 1)
- CNBP (CCHC-type zinc finger nucleic acid binding protein)
- DGCR8 (DGCR8 microprocessor complex subunit)
- FGF3 (fibroblast growth factor 3)
- FGF8 (fibroblast growth factor 8)
- GPATCH4 (G-patch domain containing 4 (gene/pseudogene))
- H1-1 (H1.1 linker histone, cluster member)
- H1-6 (H1.6 linker histone, cluster member)
- ILF2 (interleukin enhancer binding factor 2)
- LLGL2 (LLGL scribble cell polarity complex component 2)
- MACROH2A2 (macroH2A.2 histone)
- MAGEB10 (MAGE family member B10)
- MAK16 (MAK16 homolog)
- MECP2 (methyl-CpG binding protein 2)
- MRTO4 (MRT4 homolog, ribosome maturation factor)
- NIFK (nucleolar protein interacting with the FHA domain of MKI67)
- NOL12 (nucleolar protein 12)
- NOP53 (NOP53 ribosome biogenesis factor)
- NPM1 (nucleophosmin 1)
- NSA2 (NSA2 ribosome biogenesis factor)
- PPAN (peter pan homolog)
- PUM3 (pumilio RNA binding family member 3)
- RBM34 (RNA binding motif protein 34)
- RBM4 (RNA binding motif protein 4)
- RPL14 (ribosomal protein L14)
- RPL18 (ribosomal protein L18)
- RPL18A (ribosomal protein L18a)
- RPL30 (ribosomal protein L30)
- RPL37A (ribosomal protein L37a)
- RPS14 (ribosomal protein S14)
- RRP8 (ribosomal RNA processing 8)
- RRS1 (regulator of ribosome synthesis 1)
- SART3 (spliceosome associated factor 3, U4/U6 recycling protein)
- SRP68 (signal recognition particle 68)
- WDR46 (WD repeat domain 46)
- ZBTB48 (zinc finger and BTB domain containing 48)
- ZC3H3 (zinc finger CCCH-type containing 3)
- ZC3HAV1 (zinc finger CCCH-type containing, antiviral 1)
- ZNF2 (zinc finger protein 2)
- ZNF512 (zinc finger protein 512)
- ZNF692 (zinc finger protein 692)
